Organism: Homo sapiens
Source: Enrichr library Elsevier Pathway Collection
Set type: genes taking part in a curated pathway
Resource: http://www.transgene.ru/disease-pathways/

Genes (9):
- ARRB1 (arrestin beta 1)
- ARRB2 (arrestin beta 2)
- GRK2 (G protein-coupled receptor kinase 2)
- GRK3 (G protein-coupled receptor kinase 3)
- GRK5 (G protein-coupled receptor kinase 5)
- GRK6 (G protein-coupled receptor kinase 6)
- MDM2 (MDM2 proto-oncogene)
- NOS3 (nitric oxide synthase 3)
- USP33 (ubiquitin specific peptidase 33)

Gene list: GPCRs Desentization
